exocytosis
Homo sapiens, Harmonizome dataset GO Biological Process Annotations 2015

A process of secretion by a cell that results in the release of intracellular molecules (e.g. hormones, matrix proteins) contained within a membrane-bounded vesicle by fusion of the vesicle with the plasma membrane of a cell. This is the process in which most molecules are secreted from eukaryotic cells. (Gene Ontology, GO_0006887)

Link: http://amigo.geneontology.org/amigo/term/GO:0006887
Set type: biological process

Genes (255):
EXOC3L4 ANXA3 ARFGEF2 SYT11 ALDOA LGI3 SELP MILR1 BRPF3 MIA3 CPLX3 PDGFB RAB11FIP2 MYO1F RAB3C RAB11FIP5 RIMS1 EXOC3L1 RAB8B RAB11FIP1 RAB26 HSPA5 RPH3AL VWF FLNA
HAP1 ROPN1B VAMP7 UNC13D SYT5 VAMP4 VAMP3 TC2N EXOC7 LAMP2 RAB25 RPH3A AKAP3 EXOC3L2 CPLX1 ARHGAP44 CD9 PCLO LIN7B RAB3D SEC22C TUBA4A MMRN1 PPIA SNAPIN
SRGN TLN1 SERPING1 WASHC1 CDK16 MICAL3 PRSS12 CHP1 SDF4 F13A1 TRIM36 RALA WDR1 STXBP5 LLGL1 PCSK4 STX2 STEAP2 STEAP3 CCR1 GCGR CDK5 TNP2 A2M SYT12
ANK1 SYT10 SRCIN1 LIN7C CACNA1A CPLANE2 ACR CD36 CD63 PDGFA GLRB CALU HRG EXOC1 JAGN1 ZP4 PLA2G3 EXOC2 P2RX7 PAK1 SYT2 C2CD4A VAMP2 SPARC S100A13
TNFAIP2 MRGPRX2 ABCC4 VEGFA THBS1 PLG KLRF2 LLGL2 ABCA12 APOA1 TTN RIMS2 SYT9 ACTN2 SLC17A9 NSF ITGA2B VAMP8 MYO5A VEGFC KIT CPLX4 FGG RAB11B KNG1
LIN7A RAB27A CCL8 STXBP2 PPP3CB PIK3CD STX11 PIP5K1C CFL1 LAT2 CCL5 PPBP PLEK SOD1 RIMS3 PIK3C2A STX1A STXBP3 SERPINF2 MYH10 SNAP29 CLU CPLX2 SYT13 TIMP1
SCG3 PF4 ARFGEF1 DNAJC5 TMSB4X SYT7 PI4K2A STXBP1 FGB NKD2 SYTL3 VEGFB TRIM72 SPESP1 TGFB3 SYCN RASGRP1 VEGFD HABP4 SCRN2 SYTL2 TGFB1 C2CD4B COPS5 PFN1
DOC2A VCL HCK RAB11A VAMP1 PDZD11 TRIM9 ACTN4 MYO1G DOC2B EGF F8 ALB CAP1 SCRN1 GAS6 SYT14 SCAMP1 SYT6 VMP1 FGA LAT ACTN1 SCIN RIMS4
PSAP TF LEFTY2 SERPINA1 PROS1 SYT4 ITGB3 RAPGEF4 PKDREJ OTOF PECAM1 SYTL5 TMEM79 EXOC3 SYTL4 STXBP5L SERPINE1 EQTN CACNA1C SNAP25 CCL3 RAB3B SYTL1 RAB31 FN1
PLCD4 APP SYT16 CFD UNC13C BRSK2 TGFB2 HGF SYT8 IGF1 SYT3 EXOC5 LYN SYT17 CADPS VAMP5 PIK3CG TMED10 CRHBP CHGA SEC22A RAB3A SYT1 GLRA1 IGF2
F5 TXLNA SCAMP5 SCRN3 RAB8A
